# PD231128

Organism: Homo sapiens
Source: Probes & Drugs

Targets (5):
- KMT2A (lysine methyltransferase 2A): biochemical pActivity 4.4
- MEN1 (menin 1): biochemical pActivity 4.4
- NPC1 (NPC intracellular cholesterol transporter 1): biochemical pActivity 7.05
- RAB9A (RAB9A, member RAS oncogene family): biochemical pActivity 7.05
- RORC (RAR related orphan receptor C): biochemical pActivity 4.75
